# AKR1B1

Organism: Homo sapiens
Source: Harmonizome dataset Pathway Commons Protein-Protein Interactions
Set type: interacting protein
Association: protein-protein associations from low-throughput or high-throughput protein-protein interaction data
Measurement: association by data aggregation

aldo-keto reductase family 1, member B1 (aldose reductase). This gene encodes a member of the aldo/keto reductase superfamily, which consists of more than 40 known enzymes and proteins. This member catalyzes the reduction of a number of aldehydes, including the aldehyde form of glucose, and is thereby implicated in the development of diabetic complications by catalyzing the reduction of glucose to sorbitol. Multiple pseudogenes have been identified for this gene. The nomenclature system used by the HUGO Gene Nomenclature Committee to define human aldo-keto reductase family members is known to differ from that used by the Mouse Genome Informatics database. [provided by RefSeq, Feb 2009] (NCBI Entrez Gene Database, 231)

Genes (20):
- HNF4A (hepatocyte nuclear factor 4 alpha)
- ZNF253 (zinc finger protein 253)
- TFE3 (transcription factor binding to IGHM enhancer 3)
- CSMD1 (CUB and Sushi multiple domains 1)
- IKBKE (inhibitor of nuclear factor kappa B kinase subunit epsilon)
- DST (dystonin)
- UBC (ubiquitin C)
- DSP (desmoplakin)
- ASB5 (ankyrin repeat and SOCS box containing 5)
- PRMT2 (protein arginine methyltransferase 2)
- TRAF6 (TNF receptor associated factor 6)
- ASB9 (ankyrin repeat and SOCS box containing 9)
- SMAD1 (SMAD family member 1)
- ASB18 (ankyrin repeat and SOCS box containing 18)
- MCC (MCC regulator of Wnt signaling pathway)
- PAX7 (paired box 7)
- HLA-B (major histocompatibility complex, class I, B)
- SORD (sorbitol dehydrogenase)
- VHL (von Hippel-Lindau tumor suppressor)
- SHBG (sex hormone binding globulin)

Link: http://www.ncbi.nlm.nih.gov/gene/231
